Weill-Marchesani syndrome 4
Danio rerio, Alliance of Genome Resources disease annotations

A Weill-Marchesani syndrome that has material basis in homozygous mutation in the ADAMTS17 gene on chromosome 15q26.

Identifier: DOID:0061276
Synonyms: ADAMTS17-RELATED CONDITION; ADAMTS17-RELATED DISORDER; WEILL-MARCHESANI 4 SYNDROME, RECESSIVE; Weill-Marchesani-like syndrome; WMS4; WMSL
Parent terms: is a Weill-Marchesani syndrome; is a autosomal recessive disease
Evidence codes: IEA electronic annotation

Associated genes (1):
- adamts17 (ADAM metallopeptidase with thrombospondin type 1 motif, 17): implicated via orthology, IEA based on ADAMTS17 (Hsa)
